Organism: Gallus gallus
Source: Gene Ontology annotations
Aspect: molecular function
Evidence codes: IBA biological aspect of ancestor; IEA electronic annotation

Genes annotated directly (2):
- AQP1 (aquaporin 1): enables, IBA; IEA
- SLC12A2 (solute carrier family 12 member 2): enables, IEA

Genes annotated directly: enables, IEA; IBA (5):
- RHCE (Rh blood group CcEe antigens (I blood group))
- RHCG (Rh family C glycoprotein)
- LOC100858256
- RHBG (Rh family B glycoprotein)
- RHAG (Rh associated glycoprotein)

GO term: ammonium channel activity
Enables the energy-independent facilitated diffusion of ammonium through a transmembrane aqueous pore or channel.
Identifier: GO:0008519
Parent terms: is a channel activity
